negative regulation of cytosolic calcium ion concentration
Mus musculus, Gene Ontology annotations

Any process that decreases the concentration of calcium ions in the cytosol.

Identifier: GO:0051481
Synonyms: cytosolic calcium ion concentration reduction; reduction of calcium ion concentration in cytosol; reduction of cytosolic calcium ion concentration
Parent terms: is a regulation of biological quality
Child terms with annotated genes: negative regulation of calcium ion transport into cytosol (4)
Aspect: biological process
Evidence codes: IEA electronic annotation; IMP mutant phenotype; ISO sequence orthology; ISS sequence or structural similarity

Genes annotated directly (5):
- Atp1a2 (ATPase, Na+/K+ transporting, alpha 2 polypeptide): acts upstream of or within, IMP (occurs in cardiac muscle cell; occurs in heart) PMID:10360172
- Atp2b1 (ATPase, Ca++ transporting, plasma membrane 1): involved in, IMP PMID:22311909; ISS; IEA; ISO
- Oprm1 (opioid receptor, mu 1): involved in, ISS; ISO
- Slc8a1 (solute carrier family 8 (sodium/calcium exchanger), member 1): involved in, IMP (occurs in heart) PMID:10967099
- Smad3 (SMAD family member 3): involved in, IEA; ISO

Genes annotated directly: involved in, ISO (9):
Gtf2i, Hrc, Il6st, Lrp1, Mtnr1b, Nol3, Nos1, Npy1r, Smpd3

Genes annotated directly: involved in, ISO; IEA (6):
Kcnk3, Kcna5, Got1, Drd2, Ryr2, Cartpt

Further genes annotated to more specific terms (4):
- Calca (calcitonin/calcitonin-related polypeptide, alpha)
- Tmbim6 (transmembrane BAX inhibitor motif containing 6)
- Bcl2 (B cell leukemia/lymphoma 2)
- Epo (erythropoietin)
